# AMP binding (GO:0016208)

Organism: Homo sapiens
Source: miEAA, GO Annotations indirect mature

microRNAs (103):
- hsa-miR-92a-3p
- hsa-miR-616-3p
- hsa-miR-20b-5p
- hsa-miR-423-3p
- hsa-miR-215-3p
- hsa-miR-6769a-3p
- hsa-miR-145-3p
- hsa-miR-196b-3p
- hsa-miR-1226-3p
- hsa-miR-302b-3p
- hsa-miR-1250-3p
- hsa-miR-5193
- hsa-miR-6892-3p
- hsa-miR-520e-3p
- hsa-miR-519d-3p
- hsa-miR-6748-3p
- hsa-miR-8075
- hsa-miR-526b-3p
- hsa-miR-186-3p
- hsa-miR-6807-5p
- hsa-miR-615-3p
- hsa-miR-20a-5p
- hsa-miR-877-3p
- hsa-miR-6515-3p
- hsa-miR-520c-3p
- hsa-miR-4749-3p
- hsa-miR-6734-3p
- hsa-miR-6749-3p
- hsa-miR-520d-5p
- hsa-miR-455-3p
- hsa-miR-15b-5p
- hsa-miR-4796-3p
- hsa-miR-125b-5p
- hsa-miR-3609
- hsa-miR-2277-3p
- hsa-miR-128-3p
- hsa-miR-6801-3p
- hsa-miR-448
- hsa-miR-2276-5p
- hsa-miR-6810-3p
- hsa-miR-193b-3p
- hsa-miR-376a-5p
- hsa-miR-4776-3p
- hsa-miR-218-5p
- hsa-let-7b-5p
- hsa-miR-106a-5p
- hsa-miR-6751-3p
- hsa-miR-335-5p
- hsa-miR-26b-5p
- hsa-miR-520d-3p
- hsa-miR-3914
- hsa-miR-6768-5p
- hsa-miR-4715-3p
- hsa-miR-302c-3p
- hsa-miR-484
- hsa-miR-642a-5p
- hsa-miR-520b-3p
- hsa-miR-595
- hsa-miR-4709-3p
- hsa-miR-373-3p
- hsa-miR-330-5p
- hsa-miR-331-3p
- hsa-miR-4286
- hsa-miR-302e
- hsa-miR-302a-3p
- hsa-miR-5696
- hsa-miR-93-5p
- hsa-miR-153-5p
- hsa-miR-324-3p
- hsa-miR-873-5p
- hsa-miR-142-5p
- hsa-miR-1-3p
- hsa-miR-512-3p
- hsa-miR-6887-3p
- hsa-miR-5699-3p
- hsa-miR-1199-5p
- hsa-miR-4667-3p
- hsa-miR-149-5p
- hsa-miR-3064-3p
- hsa-miR-4760-5p
- hsa-miR-4536-3p
- hsa-miR-372-3p
- hsa-miR-3163
- hsa-miR-4319
- hsa-miR-4729
- hsa-miR-103a-3p
- hsa-miR-4421
- hsa-miR-106b-5p
- hsa-miR-6082
- hsa-miR-16-5p
- hsa-miR-125a-5p
- hsa-miR-320a-3p
- hsa-miR-5590-3p
- hsa-miR-8061
- hsa-miR-155-5p
- hsa-miR-548ah-5p
- hsa-miR-10a-5p
- hsa-miR-124-3p
- hsa-miR-17-5p
- hsa-miR-524-5p
- hsa-miR-302d-3p
- hsa-miR-520a-3p
- hsa-miR-7152-5p
